Set: Sabia mammarenavirus L protein
Species: Homo sapiens
Database: Enrichr library Virus-Host PPI P-HIPSTer 2020
Set type: human proteins that interact, or are predicted to interact, with a virus or viral protein
Resource: http://phipster.org/

Genes (60):
ABL1 AP2A1 APP ARHGEF4 ARRB2 ATM BAG3 BIN1 BRCA1 CALM1 CDC23 CHERP CTNNB1 CUL3 DST EP300 ESR1 EZR FN1 GRB2 HSP90AA1 HSP90AB1 HSPA4 HSPA5 HSPA8
MACF1 MMAB MSN NPM1 PEX5 PTK2 PTK2B PXN RAD23B RB1 RBL1 RBL2 RHOA SFN SGTA SPTA1 SRC STAT1 STAT3 SUMO2 TERF1 TERF2 TNNI1 TNNI2 TP53
TUBA1A UBC UBD VARS1 YWHAB YWHAE YWHAG YWHAH YWHAQ YWHAZ
